Organism: Mus musculus
Source: MSigDB 2026.2.Mm, Mammalian Phenotype Ontology

Members (6):
- Kl (klotho)
- Fermt1 (fermitin family member 1)
- Asl (argininosuccinate lyase)
- Zmpste24 (zinc metallopeptidase, STE24)
- Twist2 (twist basic helix-loop-helix transcription factor 2)
- Csgalnact1 (chondroitin sulfate N-acetylgalactosaminyltransferase 1)

Gene list: MP_SKIN_ATROPHY
acquired diminution of skin tissue associated with wasting as from death and reabsorption of cells, diminished cellular proliferation, decreased cellular volume, pressure, ischemia, malnutrition, reduced function or malfunction, or hormonal changes
Exact source: MP:0030584
